# fatty acid transmembrane transporter activity

Organism: Drosophila melanogaster
Source: Gene Ontology annotations
Aspect: molecular function
Evidence codes: ISS sequence or structural similarity

Enables the transfer of fatty acids from one side of a membrane to the other. Fatty acids are aliphatic monocarboxylic acids liberated from naturally occurring fats and oils by hydrolysis.

Genes annotated directly (1):
- Fatp2 (Fatty acid transport protein 2): enables, ISS

Further genes annotated to more specific terms (5):
- CG8051 (uncharacterized protein)
- Fatp1 (Fatty acid transport protein 1)
- Abcd1 (ATP binding cassette subfamily D member 1)
- Abcd3 (ATP binding cassette subfamily D member 3)
- Fatp3 (Fatty acid transport protein 3)

Identifier: GO:0015245
Synonyms: fatty acyl transporter activity
Parent terms: is a monocarboxylic acid transmembrane transporter activity; is a lipid transmembrane transporter activity
Child terms with annotated genes: long-chain fatty acid transmembrane transporter activity (5); beta-hydroxybutyrate transmembrane transporter activity (1)
